# regulation of CD4-positive, CD25-positive, alpha-beta regulatory T cell differentiation

Organism: Homo sapiens
Source: Gene Ontology annotations
Aspect: biological process
Evidence codes: IEA electronic annotation; ISS sequence or structural similarity

Any process that modulates the frequency, rate or extent of differentiation of CD4-positive, CD25-positive, alpha-beta regulatory T cells.

Genes annotated directly (1):
- KCNK18 (potassium two pore domain channel subfamily K member 18): involved in, ISS; IEA

Further genes annotated to more specific terms (4):
- FOXP3 (forkhead box P3)
- HLA-DRA (major histocompatibility complex, class II, DR alpha)
- HLA-DRB1 (major histocompatibility complex, class II, DR beta 1)
- KLHL25 (kelch like family member 25)

Identifier: GO:0032829
Synonyms: regulation of CD4-positive, CD25-positive, alpha-beta regulatory T lymphocyte differentiation; regulation of CD4-positive, CD25-positive, alpha-beta regulatory T-cell differentiation; regulation of CD4-positive, CD25-positive, alpha-beta regulatory T-lymphocyte differentiation
Parent terms: is a regulation of CD4-positive, alpha-beta T cell differentiation; is a regulation of regulatory T cell differentiation
Regulates: regulates CD4-positive, CD25-positive, alpha-beta regulatory T cell differentiation
Child terms with annotated genes: positive regulation of CD4-positive, CD25-positive, alpha-beta regulatory T cell differentiation (4)
